# actin cytoskeleton

Organism: Candidozyma auris
Source: Gene Ontology annotations
Aspect: cellular component
Evidence codes: IEA electronic annotation

The part of the cytoskeleton (the internal framework of a cell) composed of actin and associated proteins. Includes actin cytoskeleton-associated complexes.

Genes annotated directly (1):
- B9J08_001311: located in, IEA

Further genes annotated to more specific terms (47):
- ACT1 (actin)
- B9J08_000067
- B9J08_000074
- B9J08_000269
- B9J08_000354
- B9J08_000492
- B9J08_000790
- B9J08_000810
- B9J08_000945
- B9J08_000984
- B9J08_001230
- B9J08_001416
- B9J08_001432
- B9J08_001463
- B9J08_001868
- B9J08_002109
- B9J08_002203
- B9J08_002206
- B9J08_002322
- B9J08_002323
- B9J08_002414
- B9J08_002608
- B9J08_002829
- B9J08_002838
- B9J08_002876
- B9J08_003069
- B9J08_003359
- B9J08_003480
- B9J08_003854
- B9J08_004138
- B9J08_004339
- B9J08_004653
- B9J08_004935
- B9J08_004936
- B9J08_005213
- CDC10 (septin CDC10)
- CDC25
- CJI97_000492
- CJI97_001141
- CJI97_001579
- CJI97_003552
- CJI97_004306
- CJI97_005295
- CNA1
- FKS1
- RAS1 (Ras family GTPase RAS1)
- XOG1 (glucan 1,3-beta-glucosidase)

Identifier: GO:0015629
Parent terms: is a cytoskeleton
Child terms with annotated genes: Arp2/3 protein complex (1); F-actin capping protein complex (2); myosin complex (7); cortical actin cytoskeleton (33); actin filament bundle (2); actin body (3); mating projection actin fusion focus (8)
